Organism: Canis lupus familiaris
Source: Gene Ontology annotations
Aspect: biological process
Evidence codes: IBA biological aspect of ancestor; IEA electronic annotation; ISS sequence or structural similarity

Genes annotated directly (2):
- IL4 (interleukin 4): involved in, ISS
- RUFY4 (RUN and FYVE domain containing 4): involved in, IEA; IBA

Genes annotated directly: involved in, IEA (8):
- PINK1 (PTEN induced kinase 1)
- SESN1 (sestrin 1)
- GNAI3 (G protein subunit alpha i3)
- PAFAH1B2 (platelet activating factor acetylhydrolase 1b catalytic subunit 2)
- LARP1 (La ribonucleoprotein 1, translational regulator)
- TBK1 (TANK binding kinase 1)
- C9orf72 (C9orf72-SMCR8 complex subunit)
- IKBKG (inhibitor of nuclear factor kappa B kinase regulatory subunit gamma)

Genes annotated directly: involved in, IBA; IEA (4):
- SESN3 (sestrin 3)
- WDR24 (WD repeat domain 24)
- TSC2 (TSC complex subunit 2)
- SESN2 (sestrin 2)

Further genes annotated to more specific terms (35):
- ADRB2 (adrenoceptor beta 2)
- AMBRA1 (autophagy and beclin 1 regulator 1)
- ATG2A (autophagy related 2A)
- ATM (ATM serine/threonine kinase)
- ATP5IF1 (ATP synthase inhibitory factor subunit 1)
- BAG3 (BAG cochaperone 3)
- CALCOCO2 (calcium binding and coiled-coil domain 2)
- CDC37 (cell division cycle 37, HSP90 cochaperone)
- CDK5RAP3 (CDK5 regulatory subunit associated protein 3)
- CERS1 (ceramide synthase 1)
- CHEK2 (checkpoint kinase 2)
- DDRGK1 (DDRGK domain containing 1)
- DELE1 (DAP3 binding cell death enhancer 1)
- FBXO7 (F-box protein 7)
- FYCO1 (FYVE and coiled-coil domain autophagy adaptor 1)
- HDAC6 (histone deacetylase 6)
- HK2 (hexokinase 2)
- HSPB8 (heat shock protein family B (small) member 8)
- HTT (huntingtin)
- HUWE1 (HECT, UBA and WWE domain containing E3 ubiquitin protein ligase 1)
- LRSAM1 (leucine rich repeat and sterile alpha motif containing 1)
- OPTN (optineurin)
- PIP4K2A (phosphatidylinositol-5-phosphate 4-kinase type 2 alpha)
- PIP4K2B (phosphatidylinositol-5-phosphate 4-kinase type 2 beta)
- PRKN (parkin RBR E3 ubiquitin protein ligase)
- RALB (RAS like proto-oncogene B)
- RNF31 (ring finger protein 31)
- SLC25A4 (solute carrier family 25 member 4)
- SMCR8 (SMCR8-C9orf72 complex subunit)
- SNX18 (sorting nexin 18)
- SNX4 (sorting nexin 4)
- SNX7 (sorting nexin 7)
- TRIM32 (tripartite motif containing 32)
- WIPI1 (WD repeat domain, phosphoinositide interacting 1)
- ZDHHC19 (zinc finger DHHC-type palmitoyltransferase 19)

GO term: positive regulation of macroautophagy
Any process, such as recognition of nutrient depletion, that activates or increases the rate of macroautophagy to bring cytosolic macromolecules to the vacuole/lysosome for degradation.
Identifier: GO:0016239
Synonyms: positive regulation of starvation-induced autophagy; up regulation of macroautophagy; up-regulation of macroautophagy; upregulation of macroautophagy
Parent terms: is a positive regulation of autophagy; is a regulation of macroautophagy
Regulates: positively regulates macroautophagy
Child terms with annotated genes: positive regulation of reticulophagy (2); positive regulation of autophagosome maturation (4); positive regulation of mitophagy (13); positive regulation of xenophagy (3); positive regulation of lipophagy (2); positive regulation of aggrephagy (4); positive regulation of autophagosome assembly (12)
